GLIS1 (GLIS family zinc finger 1) (part 6 of 7)
Homo sapiens, UniBind robust binding sites

Method: ChIP-seq peaks with a well-placed motif match, within 1000 bases of a transcription start site; from most of the collection's experiments

Genes with a site, most supported first, continued:
ADIPOR2, LINC00940, ENSG00000256837, ENSG00000246627, ENSG00000256902, AC005841.1, LOC124902860, AC005912.2, CCND2, ENSG00000285901, GALNT8, GAU1, PLEKHG6, IFFO1, NOP2, SCARNA11, AC125494.3, P3H3, GNB3, USP5, C12orf57, RNU7-1, U47924.2, PTPN6, RPL37P20,
SLC2A14, SLC2A3, C3AR1, ENSG00000284687, RIMKLB, LINC02367, KLRK1-AS1, STYK1, YBX3, ETV6, LRP6, BORCS5, LOH12CR2, DDX47, MIR614, HTR7P1, AC023790.2, LINC01559, GRIN2B, AC007655.2, EPS8, DERA, EEF1A1P4, C2CD5, ENSG00000250166,
BCAT1, ENSG00000255921, AC022367.1, RASSF8, RASSF8-AS1, AC022509.3, MED21, PPFIBP1, ERGIC2, CAPRIN2, AC010198.1, TSPAN11, ENSG00000256984, DENND5B, DENND5B-AS1, ETFBKMT, AC084824.4, PKP2, CPNE8, ENSG00000257718, PDZRN4, ADAMTS20, ARID2, ENSG00000289229, SCAF11,
ENSG00000289046, AMIGO2, PCED1B, AC004466.2, ENSG00000269514, ENSG00000197376, KANSL2, ADCY6, ADCY6-DT, DDX23, ARF3, ENSG00000272822, AC011603.3, RHEBL1, LMBR1L, TUBA1A, SPATS2, NCKAP5L, BCDIN3D-AS1, FAIM2, LINC02395, AC025154.1, COX14, AC074032.1, LETMD1,
AC068987.3, FIGNL2-DT, FIGNL2, KRT80, KRT71, AC055716.3, ENSG00000257402, KRT8, EIF4B, LOC122455340, SLC61A1, MYG1-AS1, PRR13, ENSG00000257379, MAP3K12, HOXC11, HOXC9, HOXC-AS1, ENSG00000250654, LOC100240735, LINC03234, AC023794.5, HNRNPA1, ENSG00000289154, ENSG00000289854,
ZNF385A, NCKAP1L, OR6C70, OR10AE3P, DNAJC14, TMEM198B, SUOX, IKZF4, AC034102.7, MYL6, MYL6B-AS1, SLC39A5, ANKRD52, COQ10A, NACA, ZBTB39, TAC3, NEMP1, NAB2, KIF5A, ARHGEF25, AGAP2, TSPAN31, MARCHF9, METTL1,
EEF1AKMT3, ENSG00000257921, AC025165.5, ENSG00000257159, SLC16A7, MON2, MIRLET7I, LINC01465, AVPR1A, ENSG00000240027, XPOT, WIF1, HMGA2-AS1, MRPL40P1, SAXO6, RAP1B, ENSG00000289173, NUP107, LOC100507250, AC020656.2, YEATS4, CCT2, MIR3913-1, MIR3913-2, PTPRB,
PTPRR, LOC124900332, GLIPR1L2, ENSG00000257839, SYT1, AC073569.3, MIR618, ALX1, TMTC3, CEP290, ENSG00000139323, GALNT4, ENSG00000270344, EEA1, AC138123.1, MRPL42, PLXNC1, CEP83, CEP83-DT, NDUFA12, RNU6-808P, RNU6-735P, METAP2, LTA4H, RN7SKP11,
AC007656.2, AC008055.2, LINC02453, TMPO, TMPO-AS1, AC078916.1, BLTP3B, BLTP3B-DT, SCYL2, DEPDC4, SLC5A8, RFX4, MTERF2, PRDM4, SART3, ISCU, SELPLG, SSH1, DAO, KCTD10, UBE3B, MVK, MMAB, GLTP, AC007834.1,
TCHP, ANAPC7, ARPC3, GPN3, FAM216A, VPS29, RAD9B, ENSG00000278993, ENSG00000279925, SH2B3, ATXN2-AS, BRAP, ACAD10, TMEM116, RPL6, RPH3A, DRC10, TPCN1, SLC8B1, SDSL, RBM19, LOC124900329, MED13L, AC125603.1, SPRING1,
RNFT2, RPL21P105, ENSG00000290033, HRK, WSB2, PEBP1, SUDS3, LOC124903031, TMEM233, PRKAB1-AS1, PRKAB1, GCN1, PXN, MLEC, UNC119B, OASL2P, ENSG00000279001, P2RX7, CAMKK2, ORAI1, TMEM120B, RHOF, SETD1B, LINC01089, CFAP251,
BCL7A, LINC02985, DIABLO, ENSG00000252192, HCAR1, HIP1R, ENSG00000280138, SBNO1, MIR8072, AC145423.3, GTF2H3, EIF2B1, ENSG00000278861, AC068790.6, ENSG00000256827, LOC105370047, ENSG00000280354, NCOR2, RNU6-927P, BRI3BP, ENSG00000280117, AC122688.5, SLC15A4, RIMBP2, ENSG00000279650,
ENSG00000280002, ENSG00000280217, AC137590.2, EP400P1, GALNT9, ENSG00000255916, PGAM5, CHFR, ENSG00000236617, ZNF26, ZNF84, ZNF84-DT, ZNF268, ENSG00000235500, ENSG00000238132, MPHOSPH8, ENSG00000279135, RPSAP54, LATS2, SAP18, LOC124900339, FGF9, ENSG00000289860, LINC00327, LOC105370117,
LOC105370295, ENSG00000231417, CDK8, WASF3, AL159978.1, GPR12, ENSG00000122043, ENSG00000237879, BRCA2, ZAR1L, PDS5B, AL627232.1, MAB21L1, ALG5, COG6, SUGT1P3, KBTBD6, KBTBD6-DT, KBTBD7, MTRF1, RGCC, ENSG00000233821, ENOX1, AL162713.1, CCDC122,
LACC1, NUFIP1, GPALPP1, SLC25A30, ENSG00000251015, ERICH6B, ZC3H13, CPB2-AS1, LINC01198, AL161421.1, CDADC1, ENSG00000288743, FAM124A, TMEM272, ENSG00000285444, THSD1, CKAP2, CKAP2-DT, ENSG00000290856, ENSG00000225510, TDRD3, LINC00355, H3P36, KLF12, AL353660.1,
POU4F1, RBM26, RBM26-AS1, GPC6, AL354811.1, UGGT2, MBNL2, RAP2A, AL442067.3, ENSG00000271437, SLC15A1, DOCK9, ENSG00000260992, GAPDHP22, ENSG00000280734, MIR4306, ENSG00000287330, GGACT, BIVM-ERCC5, NALF1, AL162497.1, PRECSIT, ARHGEF7-AS2, LINC00354, AL139384.2,
ATP11A-AS1, ENSG00000235280, ENSG00000289354, F7, LAMP1, GAS6, GAS6-DT, LINC00452, RASA3, ENSG00000257558, CCNB1IP1, PARP2, AL355075.4, RPPH1, PIP4P1, PNP, AL355075.3, RNASE12, ANG, RNASE4, ENSG00000259171, EGILA, SLC39A2, LOC101929718, AL161668.4,
LOC100129923, RPGRIP1, SUPT16H, LOC107984643, ENSG00000259068, ENSG00000256221, AC244502.3, TRAJ35, DAD1, OXA1L, OXA1L-DT, HAUS4, MIR4707, AJUBA, ENSG00000258457, ENSG00000259132, C14orf93, PSMB5, BCL2L2-PABPN1, EFS, ZFHX2, CPNE6, PSME1, MIR7703, MDP1,
ENSG00000260669, CIDEB, LTB4R2, LOC124903413, AL161663.2, NOVA1, NOVA1-DT, FOXG1, ENSG00000258648, RNU6-541P, ARHGAP5, ENSG00000258655, ENSG00000151327, PPP2R3C, PRORP, ENSG00000258790, PSMA6, RALGAPA1, EWSR1P2, AL133304.1, NKX2-8, ENSG00000258680, SEC23A, SEC23A-AS1, MIA2,
MIA2-AS1, FBXO33, LOC105370460, PRPF39, PRPF39-DT, RPL36AL, MGAT2, AL139099.2, DNAAF2, POLE2, GNG2, RTRAF, PSMC6, GNPNAT1, GNPNAT1-DT, CNIH1, SAMD4A, MIR4308, DLGAP5, ATG14, ENSG00000258592, ACTR10, PSMA3, PSMA3-AS1, TIMM9,
KIAA0586, JKAMP, RTN1, PPM1A, MNAT1, SNAPC1, WDR89, LOC105370532, SYNE2, AL161756.1, HSPA2-AS1, PLEKHG3, ATP6V1D, EIF2S1, RAD51B, PLEKHD1, ENSG00000259033, SIPA1L1-AS1, RGS6, AC004828.2, ENSG00000176043, RBM25, ENSG00000258813, PNMA1, ALDH6A1,
LIN52, ABCD4, SYNDIG1L, LTBP2, MLH3, TMED10, AL691403.2, ENSG00000258569, ANGEL1, LRRC74A, AC007375.3, TMED8, SAMD15, AHSA1, VIPAS39, RPL21P10, NRXN3, CEP128, TSHR, GTF2A1, GTF2A1-AS1, KCNK10, KCNK13, TTC7B-AS2, ENSG00000287663,
SNORA11B, FBLN5, AL133240.1, SLC24A4, PPP4R4, GSC, ENSG00000285205, TCL1B, AL162151.1, CCDC85C, ENSG00000271198, YY1, RN7SKP92, LINC00523, MEG3, ENSG00000275134, ENSG00000225746, DIO3, DIO3OS, MIR1247, DYNC1H1, ANKRD9, ENSG00000289862, RCOR1, TRAF3,
EXOC3L4, CKB, ZFYVE21, ZBTB42, ENSG00000279140, AHNAK2, CLBA1, CDCA4, AL512356.4, MIR6765, JAG2, ENSG00000279495, AL928654.2, CRIP2, IGHD4-11, ENSG00000254279, IGHV4-4, ENSG00000282651, IGHV3-30, IGHV4-30-2, IGHV4-34, IGHV4-39, IGHV4-59, IGHVIII-67-4, IGHV3-74,
IGHVII-78-1, IGHV4-80, ENSG00000276141, ENSG00000290399, ENSG00000277867, ENSG00000283273, UBE3A, GABRG3, OCA2, ENSG00000248334, GOLGA8M, ENSG00000271616, ENSG00000291258, AC174469.1, ENTREP2, NCAPGP2, AC111152.2, ULK4P3, LINC02249, CHRFAM7A, RNU6-466P, ENSG00000288726, RYR3, RYR3-DT, AC009268.3,
AVEN, EMC4, SLC12A6, ENSG00000261559, AQR, ZNF770, DPH6, DPH6-DT, CDIN1, ENSG00000259280, AC078909.2, LINC01852, SPRED1, TSLIG3B, RASGRP1, THBS1, ENSG00000259389, SRP14, SRP14-DT, BUB1B, ENSG00000279537, RPLP0P10, KNSTRN, CCDC32, SPINT1,
SPINT1-AS1, VPS18, OIP5-AS1, RTF1, RPAP1, AC073657.1, MAPKBP1, ENSG00000260282, ATP5PDP1, MAPDA, LCMT2, HYPK, CTDSPL2, ENSG00000259595, SLC30A4, ENSG00000179362, SQOR, SLC12A1, MYEF2, CTXN2, FBN1, SHC4, EID1, RNU6-94P, TIPE3,
GLDN, AC020891.1, AC023906.2, PIGB, PIGBOS1, PYGO1, ENSG00000285805, PRTG, RFX7, ENSG00000261265, POLR2M, ALDH1A2, ENSG00000259285, ENSG00000289948, AC018904.2, ADAM10, ENSG00000286897, SLTM, MIR2116, ENSG00000259750, BNIP2, ENSG00000259238, AC107241.1, AC107905.1, C2CD4A,
C2CD4B, ENSG00000291297, ENSG00000259370, AC087612.1, RPS27L, USP3, DAPK2, ZNF609, ENSG00000243403, RBPMS2, PIF1, AC013553.3, CLPX, RNU5B-1, DPP8, HACD3, RAB11A, MEGF11, DIS3L, DIS3L-AS1, MAP2K1, ENSG00000243404, AC013564.1, SMASR, SMAD3,
AAGAB, IQCH, RPLP1, ENSG00000245750, AC021818.1, MIR629, LINC02205, AC009434.1, UACA, MYO9A, SENP8, LOC646665, LOC100420930, ADPGK-AS1, NEO1, CD276, ISLR, CCDC33, CCDC33-AS1, PPIAP46, UBL7, UBL7-DT, LOC124900366, ENSG00000260103, AC012435.3,
ENSG00000261606, MPI, SCAMP5, ENSG00000261779, IMP3, AC105020.6, AC019294.3, MIR4313, ETFA, AC090181.2, HMG20A, PEAK1, LINGO1, TBC1D2B, SH2D7, CRABP1, HYKK, PSMA4, ENSG00000259555, MORF4L1, ENSG00000289561, FAH, CEMIP, LOC128071545, STARD5,
LOC105370921, RPS17, ENSG00000278013, ENSG00000284803, AC022558.2, BNC1, ADAMTSL3, ENSG00000259404, ENSG00000259609, ENSG00000291062, ZSCAN2, ENSG00000254779, LOC105370947, SEC11A, ZNF592, LOC727751, ENSG00000291212, KLHL25, NTRK3, MRPS11, MRPL46, LINC01586, AEN, HAPLN3, ENSG00000260123,
FANCI, MESP1, MESP2, ENSG00000270322, AC091167.5, RN7SL736P, IQGAP1, BLM, CRTC3-AS1, ENSG00000258665, LOC124903615, ENSG00000258741, AC106028.2, ENSG00000258754, ENSG00000280048, SCDAL, ENSG00000259275, ENSG00000291301, ENSG00000259664, ENSG00000251209, ENSG00000259424, PGPEP1L, SYNM, ENSG00000259475, TTC23-AS1,
RN7SL484P, ENSG00000259655, ALDH1A3, ALDH1A3-AS1, AC140725.1, MIR1302-10, WASH3P, WASIR2, POLR3K, SNRNP25, HBQ1, LUC7L, PDIA2, AXIN1, DECR2, CAPN15, ENSG00000277142, MIR5587, JMJD8, Z92544.2, WDR24, ANTKMT, C1QTNF8, CACNA1H, TPSG1,
AC120498.10, PRSS29P, TPSP2, UQCC4, CLCN7, MAPK8IP3-AS1, MSRB1, NDUFB10, NHERF2, MIR6511B1, MIR3180-5, ABCA3, ABCA17P, AMDHD2, ELOB, ENSG00000289222, FLYWCH1, PKMYT1, AC004233.1, ENSG00000289281, TNFRSF12A, CLDN6, BICDL2, MMP25, ZNF205,
ZNF263, TIGD7, ZNF75A, ZNF174, ZSCAN32, IFT38, TRAP1, CREBBP, ADCY9, LOC105371062, LINC01569, AC012676.1, ENSG00000280063, VASN, DNAJA3, NUDT16L1, SEPTIN12, SMIM22, ROGDI, SEC14L5, AC026458.2, LOC124903639, METTL22, ENSG00000140650, TMEM186,
CARHSP1-DT, USP7, AC007014.1, ENSG00000262703, LITAF, TXNDC11, ZC3H7A, AC010654.1, SNX29, NPIPB2, ENSG00000260488, CPPED1, ERCC4, MRTFB, RN7SL274P, PARN, BFAR, NTAN1, ENSG00000291273, PKD1P6, AC126763.1, MIR3180-4, MYH11, ABCC1, NOMO2,
ENSG00000260352, COQ7, COQ7-DT, ENSG00000260430, TMC5, AC130456.4, ACSM5, DNAH3, LDAF1, CRYM, ABCA15P, ENSG00000283421, MIR3680-1, RRN3P1, SDR42E2, POLR3E, HS3ST2, LOC107984851, SCNN1B, COG7, LOC124903667, ENSG00000260247, PALB2, DCTN5, PLK1,
ARHGAP17, ENSG00000262587, LCMT1P1, NSMCE1, NSMCE1-DT, LOC100128079, LOC124900376, CLN3, ENSG00000261832, IL27, RABEP2, NFATC2IP, ENSG00000291188, AC009093.2, ENSG00000284685, ENSG00000289080, ENSG00000198106, ENSG00000289029, SLC7A5P1, ENSG00000288632, C16orf54, AC009133.4, ENSG00000280607, ENSG00000238045, PAGR1,
ENSG00000281348, CDIPT, CDIPTOSP, AC120114.2, KCTD13, ENSG00000247735, DOC2A, LOC112694756, PPP4C, GDPD3, CD2BP2, ENSG00000260219, TBC1D10B, MYL11, ZNF771, MIR4518, ENSG00000260678, PHKG2, RNF40, CFAP119, MIR762HG, MIR4519, AC135048.2, FBXL19, FBXL19-AS1,
ORAI3, ENSG00000261487, STX1B, AC135050.3, ZNF646, VKORC1, ENSG00000255439, ENSG00000280160, KAT8, AC135050.5, ITGAX, ARMC5, AC026471.1, KRABD5, ZNF267, ENSG00000260584, VPS35, ORC6, MYLK3, HDIP1, NETO2, N4BP1, ENSG00000289119, LOC105371240, CBLN1,
SYNAGE, ENSG00000279842, CNEP1R1, HEATR3, ENSG00000259843, ENSG00000261047, TOX3, RPGRIP1L, FTO, ENSG00000245694, IRX6, AC109462.1, AC109462.2, LPCAT2, SLC6A2, OGFOD1, NUDT21, BBS2, MT2A, AC026461.3, MT1X, ENSG00000259827, NUP93, NUP93-DT, MIR6863,
HERPUD1, NLRC5, CPNE2, ENSG00000260148, CX3CL1, ENSG00000288753, CNOT1, SLC38A7, CDH11, BEAN1, ENSG00000260851, TK2, AC010542.4, CMTM4, DYNC1LI2, DYNC1LI2-DT, NAE1, CBFB, PHAF1, FBXL9P, TMEM208, ZDHHC1, AC027682.5, AC027682.3, LOC100505942,
PSMB10, ENSG00000261884, RNU6-359P, ESRP2, ENSG00000260441, ZFP90, AC126773.6, TANGO6, SNTB2, NIP7, COG8, TERF2, ENSG00000260537, FCSK, IL34, ENSG00000279122, CALB2, ZNF23, ENSG00000247324, ZNF19, TAT-AS1, ZNF821, DHODH, DHX38, TXNL4B,
LINC01572, ZFHX3-AS1, GLG1, MLKL, ZNRF1, AC099508.1, LDHD, ZFP1, ENSG00000280152, TMEM170A, ENSG00000261717, TMEM231, AC025287.2, GABARAPL2, KARS1, ENSG00000166848, MON1B, VAT1L, AC079414.1, DYNLRB2, ENSG00000259867, CENPN, CMC2, ENSG00000286221, ATMIN,
ENSG00000260213, C16orf46, ENSG00000245059, GAN, ENSG00000289067, ENSG00000279841, AC099524.1, ENSG00000289733, ENSG00000260932, HSDL1, DNAAF1, KLHL36, CRISPLD2, ZDHHC7, GINS2, AC018695.9, AC092723.5, ENSG00000268505, LINC01082, ZCCHC14-DT, JPH3, LOC124903750, MIR6775, ENSG00000260443, CTU2,
PIEZO1, CDT1, APRT, GALNS, TRAPPC2L, CBFA2T3, SLC22A31, ZNF778, ZNF778-DT, RNU6-430P, CHMP1A, SPATA33, CDK10, LINC02166, VPS9D1, ZNF276, ENSG00000198211, LOC124903889, ENSG00000262920, GEMIN4, DBIL5P, NXN, TRARG1, YWHAE, SCARF1,
PRPF8, AC130343.2, TLCD2, AC099684.3, ENSG00000279340, SRR, AC006435.1, MNT, ENSG00000280280, CCDC92B, P2RX5-TAX1BP3, HASPIN, AC087292.1, CXCL16, TM4SF5, C17orf114, RN7SL784P, RNF167, SLC25A11, LOC105371509, PITPNM3, SLC13A5, ENSG00000215067, RNASEK, BACC1,
ENSG00000279812, DVL2, PHF23, EIF5A, NLGN2, TMEM256, ENSG00000262481, TMEM102, AC113189.1, ENSG00000272884, TNFSF13, AC016876.3, WRAP53, TRAPPC1, ODF4, AC135178.4, KRABD2, DHRS7C, AC015908.2, ENSG00000289964, MAP2K4, RPL21P122, COX10, COX10-DT, LOC124903931,
ENSG00000279660, ENSG00000251537, AC005324.5, ENSG00000239203, RN7SL775P, RAI1, DRC3, TOM1L2, GID4, ATPAF2, DRG2, ENSG00000227919, TRIM16L, TVP23B, SACK1G, AC007952.4, SNORD3D, EPN2-AS1, LOC105371574, ALDH3A2, ENSG00000230607, AC015818.2, ENSG00000233098, ENSG00000265099, DHRS7B,
KCNJ12, LYRM9, ENSG00000266202, LOC124900402, AC061975.1, TMEM97, VTN, H3P41, NEK8, AC010761.6, ERAL1, DHRS13, ABHD15, CORO6, AC104564.2, RNU6-920P, EFCAB5, AC104984.1, CPD, GOSR1, AC011840.4, TBC1D29P, KRT17P3, AC127024.2, TEFM,
RNF135, AC138207.4, MIR4733, MIR193A, SUZ12, LRRC37B, C17orf75, ZNF207, MIR632, ENSG00000266718, TMEM98, AC024614.4, ENSG00000278860, NLE1, UNC45B, ENSG00000266981, PEX12, AP2B1, AC015849.2, ENSG00000270977, LOC105371749, NPEPPSP1, SOCS7, LOC101929494, SRCIN1,
MLLT6, AC006449.2, MIR4726, CWC25, MIR4727, LASP1, LRRC37A11P, PLXDC1, STAC2, ENSG00000265460, MED1, CDK12, CSF3, ENSG00000265799, MIR6867, RARA-AS1, ENSG00000266208, LOC100421674, TOP2A, KRT24, KRTAP9-4, KRT15, KRT42P, CNP, KAT2A,
RAB5C, ENSG00000267261, ENSG00000267658, KCNH4, AC099811.5, COASY, TUBG1, RETREG3, PLEKHH3, RAMP2, RAMP2-AS1, CNTD1, COA3, RNU6-287P, RNU2-1, LOC124904138, LOC124904144, LINC00910, ENSG00000288909, SOST, CD300LG, LSM12, HROB, ENSG00000267691, RNU6-453P,
DBF4B, KIF18B, ENSG00000267334, FMNL1-AS1, MAP3K14, PLEKHM1, ENSG00000264070, ENSG00000291175, ENSG00000280022, ENSG00000264589, GOSR2, ENSG00000261886, ENSG00000262633, CDC27, AC040934.1, NPEPPS, KPNB1, KPNB1-DT, AC015674.1, TBKBP1, LRRC46, MRPL10, ENSG00000263798, NFE2L1-DT, RNU6-1201P,
SNX11, HOXB4, HOXB13, SNF8, ENSG00000289021, ENSG00000229944, LINC02075, KAT7, AC002401.4, TOM1L1, RNU6-1249P, GARS1P1, TMEM100, PCTP, ANKFN1, NOG, AC004584.3, ENSG00000264914, AC015813.1, ENSG00000229590, TSPOAP1, RNF43, SEPTIN4-AS1, RNVU1-34, RAD51C,
TEX14, IGBP1C, PPM1E, SKA2, YPEL2, ENSG00000274378, CA4, PPM1D, AC005746.2, AC005901.1, METTL2A, TACO1, SMARCD2, CSHL1, GH1, PRR29, ERN1, ENSG00000289957, POLG2, ENSG00000291117, LRRC37A3, RN7SL735P, ENSG00000289587, HELZ, ENSG00000266473,
AC007448.5, ENSG00000279361, RPL17P41, BPTF, ENSG00000279573, LINC01482, ENSG00000289371, AC005144.1, AC032019.1, SDK2, TTYH2, MGC16275, AC064805.1, RAB37, GRIN2C, SLC16A5, CASKIN2, MYO15B, RECQL5, SAP30BP, ITGB4, WBP2, TRIM65, AC087289.2, EVPL,
SRP68, GALR2, PRCD, ENSG00000267168, MFSD11, SRSF2, MIR636, RNU6-97P, MGAT5B, AC068594.1, ENSG00000279572, TMC8, EIF5AP2, ENSG00000279886, ENSG00000267676, LINC01993, SCAT1, AC022966.1, LGALS3BP, C1QTNF1-AS1, RBFOX3, AC100791.1, AC116025.2, CCDC40, EIF4A3,
ENSG00000279259, ENSG00000280351, BAIAP2-DT, TEPSIN, NDUFAF8, ENSG00000185168, LINC03048, ENSG00000289913, ENSG00000279692, AC139149.1, HGS, ARL16, AC139530.1, ENSG00000262660, MRPL12, MAFG, MILIP, ENSG00000263585, AC145207.1, NOTUM, DCXR, DCXR-DT, DUS1L, FASN, AC132872.2,
ENSG00000280407, CSNK1D, ENSG00000287737, AC132872.1, LINC01970, SECTM1, CYBC1, AC132938.6, FOXK2, RAB40B, ENSG00000289945, FN3KRP, ENSG00000263063, AC087222.1, QTGAL, ENSG00000262898, USP14, THOC1, ENSG00000263884, ENSG00000264186, DLGAP1-AS3, AP005203.1, AKAIN1, ENSG00000285575, ZBTB14,
ARHGAP28, ENSG00000266441, LOC124904242, RAB12, AP005432.1, ENSG00000263627, AP006219.3, LOC101927410, MIR7153, ENSG00000267333, CHMP1B, ENSG00000266955, C18orf15, AP005131.3, RNMT, MIMS1, MC5R, ZNF519, GREB1L-DT, RBBP8-AS1, RBBP8, AC090912.1, MIR4741, RIOK3, NPC1,
ANKRD29, CABYR, AC018697.1, TRAPPC8, AC009831.1, RNF125, ENSG00000263917, CCDC178, ASXL3, ENSG00000267642, AC104985.1, ENSG00000280406, ZNF397, ZSCAN30, ZNF271P, AC011815.1, RMP24, ENSG00000278986, CELF4, PIK3C3, RIT2, AC100779.1, RNY4P37, ARK2N, ST8SIA5,
ST8SIA5-DT, ENSG00000280212, AC044840.1, CFAP53, AC105227.1, ENSG00000267713, MRO, ELAC1, ENSG00000267699, POLI, ENSG00000277324, TCF4-AS1, TXNL1, WDR7, ONECUT2, ATP8B1-AS1, AC105105.4, GRP, AC010776.3, RELCH, PIGN, AC064801.1, PHLPP1, DSEL, DSEL-AS1,
LINC01910, AC090398.2, ZNF407, ZNF407-AS1, ZNF516-DT, ENSG00000278330, ENSG00000279397, KCNG2, SLC66A2, PARD6G-AS1, MIER2, TPGS1, CDC34, POLRMT, RPS2P52, PALM, ENSG00000267530, LOC101928450, PLPPR3, MED16, R3HDM4, ARID3A, AC005379.1, AC004528.1, ABCA7,
CBARP, ENSG00000267778, ENSG00000279488, NDUFS7, RPS15, ENSG00000279009, UQCR11, ENSG00000267059, ONECUT3, AC012615.4, KLF16, ADAT3, SCAMP4, CSNK1G2, AC005258.2, GADD45B, GNG7, TLE5, GNA15-DT, HMG20B, ATCAY, NMRK2, SIRT6, HDGFL2, AC011498.1,
UHRF1, LONP1, PRR22, ENSG00000267157, NDUFA11, ENSG00000267740, VMAC, ENSG00000267314, CLPP, AC011491.3, ALKBH7, MIR3940, VAV1, ENSG00000267852, ZNF358, MCOLN1, TRAPPC5, MAP2K7, AC010336.1, ENSG00000268149, SNAPC2, ENSG00000167774, RPS28, NDUFA7, KANK3,
RAB11B, RAB11B-AS1, MARCHF2, HNRNPM, ENSG00000279827, ZNF414, AC008734.1, OLFM2, ICAM4, ICAM4-AS1, ENSG00000167807, FDX2, ICAM3, SMARCA4, CCDC159, TMEM205, SWSAP1, AC024575.1, MIR7974, ECSIT, ZNF823, ZNF491, AC008543.5, ZNF700, ENSG00000267179,
ENSG00000257355, ZNF878, ZNF20, ENSG00000213297, ZNF625, ZNF799, ENSG00000268744, ZNF443, ENSG00000268870, MAN2B1, WDR83, GET3, HOOK2, AC018761.3, GCDH, RAD23A, GADD45GIP1, LYL1, DDX39A, PTGER1, GIPC1, OR7C1, OR7A5, SLC1A6, NOTCH3,
BRD4, LOC124904643, AC005785.1, ENSG00000279716, PGLYRP2, ENSG00000269516, CYP4F8, AC093072.1, CLEC4OP, ENSG00000291059, AC020917.2, C19orf44, CHERP, AC008764.6, SLC35E1, BABAM1, ENSG00000269307, ANKLE1, AC010463.3, ABHD8, GTPBP3, AC010463.2, CCDC194, MVB12A, AC010319.3,
ENSG00000279300, RPL18A, ENSG00000279172, IFI30, JUND, MIR3188, GDF15, LRRC25, TMEM59L, RN7SL70P, TMEM161A, NR2C2AP, NCAN, SUGP1, MAU2, TSSK6, NDUFA13, ENSG00000258674, PBX4, ZNF14, ZNF66, ZNF430, ZNF714, ZNF708, ZNF738,
BRI3BPP1, ZNF681, AC092279.1, AC093074.1, ENSG00000283403, LOC100420587, ENSG00000267799, UQCRFS1, UQCRFS1-DT, AC007786.3, VSTM2B, AC005597.1, RNA5SP472, ZNF507, CEP89, FAAP24, RHPN2, GPATCH1, AC016587.1, GARRE1, ENSG00000269811, ENSG00000279971, MIR6887, ENSG00000288942, AC002511.1,
SBSN, AD000090.1, UPK1A, ENSG00000226510, U2AF1L4, ENSG00000188223, PSENEN, ENSG00000267120, LIN37, RN7SL402P, NFKBID, LRFN3, ENSG00000267786, ALKBH6, ENSG00000248101, LOC101927572, TBCB, POLR2I, ENSG00000279504, ZNF461, ZNF567, ZNF850, ZNF850-DT, ZNF790, ZNF345,
ENSG00000291239, ZNF420, AC010632.1, ZNF585B, LINC01535, ZNF527, ZNF570, ZNF569, ZNF540, ZNF571, ZNF781, AC011465.1, AC011479.2, RN7SL663P, RYR1, MAP4K1, EIF3K, LGALS7B, AC104534.1, ECH1, RINL, SARS2, MRPS12, FBXO27, AC011445.2,
SUPT5H, TIMM50, DLL3, SELENOV, EID2B, AC011500.3, EID2, ENSG00000268153, LOC100129935, LGALS14, AC005393.1, PSMC4, ENSG00000269069, TTC9B, CCNP, BLVRB, ACTMAP, EGLN2, AXL, HNRNPUL1, B9D2, ENSG00000255730, DMAC2, ERICH4, PCAT19,
CEACAM21, AC243960.1, ENSG00000239736, RPS19, CD79A, ZNF574, GRIK5, ENSG00000289115, DEDD2, MIR8077, ENSG00000230558, PSG11, CD177, AC005392.3, XRCC1, L34079.3, CADM4, AC006213.2, ENSG00000267191, ZNF45, ZNF221, ZNF222, ENSG00000267022, ENSG00000267144, ZNF234,
ENSG00000289428, ZNF226, AC138470.2, ZNF227, ZNF233, ZNF112, CEACAM20, MIR4531, MIR8085, TOMM40, ENSG00000267282, GIPR, SNRPD2, ENSG00000279407, DMWD, PPP5C, RN7SL364P, PRKD2, AC008635.1, AP2S1, ARHGAP35, MIR3190, MIR3191, LOC124904731, C5AR2,
AC073548.2, KPTN, ENSG00000268061, TPRX2, BSPH1, AC011466.1, KDELR1, GRWD1, SULT2B1, MAMSTR, FUT1, BCAT2, HSD17B14, NUCB1-AS1, GYS1, RUVBL2, ENSG00000267019, ENSG00000267099, LIN7B, PPFIA3, C19orf73, GFY, PRRG2, NOSIP, PRR12,
RRAS, PRMT1, MED25, SIGLEC11, VRK3, ZNF473, ENSG00000287001, KCNC3, AC008655.2, MYBPC2, GARIN5A, EMC10, JOSD2, SYT3, C19orf48P, KLKP1, KLK6, CTU1, ENSG00000268581, ETFB, AC008750.5, CLDND2, ENSG00000269388, LINC01530, SIGLEC5,
SPACA6, ZNF614, PPP2R1A, ZNF480, AC010320.3, ZNF701, CACNG7, NDUFA3, OSCAR, LENG1, ENSG00000251431, LILRA5, TTYH1, LENG8-AS1, LENG9, ENSG00000235181, ENSG00000186152, ENSG00000267265, TNNI3, ENSG00000267110, IL11, AC020922.3, ENSG00000279063, SBK3, ZNF784,
ZNF581, ZNF582, ZNF582-DT, ZNF17, ZNF749, ZNF416, ZIK1, ZNF530, ZNF134, ENSG00000269304, ZNF256, ENSG00000270837, ZNF544, ENSG00000283515, ERVK3-1, ZSCAN22, LOC105372480, A1BG, SLC27A5, AC012313.9, TRIM28, RN7SL525P, ALKAL2, ENSG00000228643, LOC105373346,
PXDN, ENSG00000290112, ENSG00000288786, RNASEH1, RNASEH1-DT, ENSG00000286905, RPS7, LOC124907726, AC010907.1, RSAD2, CMPK2, RNF144A, ENSG00000236790, ENSG00000236008, AC093904.1, ASAP2, IAH1, LOC105373418, AC010969.1, AC012456.1, AC012456.2, MIR3681HG, LOC100506474, LRATD1, NBAS,
MYCNUT, MYCN, MYCNOS, CYRIA, LINC01376, MIR4757, ENSG00000235911, TTC32, ENSG00000271991, LAPTM4A, ENSG00000223734, SLC7A15P, APOB, LOC100507562, LOC107985792, KLHL29, ATAD2B, UBXN2A, SF3B6, FAM228B, TP53I3, PFN4, ENSG00000276087, CENPO, PTRHD1,
ADCY3, EFR3B, POMC, DNMT3A, ENSG00000235072, GAREM2, SELENOI, ADGRF3, DRC1, OTOF, CIMIP2C, CIB4, KCNK3, SLC35F6, TMEM214, AGBL5-AS1, PREB, CAD, SLC30A3, UCN, EIF2B4, SNX17, PPM1G, FNDC4, LOC105374378,
BABAM2, RBKS, AC074011.1, RNA5SP89, TRMT61B, AC105398.1, LCLAT1, ENSG00000278908, CAPN14, SRD5A2, MEMO1, SPAST, TTC27, RASGRP3, ENSG00000119812, GALM, SRSF7, GEMIN6, TMEM178A, THUMPD2, PKDCC, COX7A2L, KCNG3, LOC107985876, THADA,
DYNC2LI1, PREPL, CAMKMT, LINC01833, ENSG00000274547, AC009236.2, SRBD1, RPL36AP14, ENSG00000279254, SOCS5, ENSG00000222005, CALM2, ENSG00000273269, ENSG00000234690, MSH2-OT1, KCNK12, LOC100506235, CHAC2, ERLEC1, ENSG00000115239, EML6, RTN4, AC012358.1, CFAP36, LOC100129434,
ENSG00000233723, AC007381.2, PUS10, PEX13, SANBR, ENSG00000212978, DEMA1, USP34, USP34-DT, LOC107985767, ENSG00000289855, CCT4, COMMD1, EHBP1, AC012368.1, ENSG00000288986, LOC105369167, LINC03050, MEIS1, LINC01829, ETAA1, C1D, PNO1, DNAAF10, PPP3R1-AS1,
AC017083.1, NFU1, SMANTIS, GMCL1, SNRNP27, PCBP1, PCBP1-AS1, PCYOX1, TIMCC, AC022201.2, TEX261, LOC105374796, ENSG00000258881, ENSG00000289615, EXOC6B, PRADC1, CCT7, EGR4, ALMS1, ENSG00000285068, TPRKB, STAMBP, DGUOK, ENSG00000257800, BOLA3,
BOLA3-DT, AC073263.2, DCTN1, ENSG00000234521, WDR54, ENSG00000159239, C2orf81, INO80B, INO80B-WBP1, MRPL53, LBX2, LBX2-AS1, SEMA4F, MRPL19, CTNNA2, AC106874.1, AC022210.2, KCMF1, ENSG00000290085, TGOLN2, ENSG00000290110, ENSG00000270532, RETSAT, ELMOD3, AC062037.3,
GGCX, RN7SL126P, RNF181, ENSG00000288858, USP39, C2orf68, SFTPB, ENSG00000203363, RNU1-38P, ENSG00000229498, POLR1A, PTCD3, CHMP3-AS1, RMND5A, RNF103-CHMP3, ENSG00000266931, AC092651.3, EIF2AK3-AS1, EIF2AK3-DT, IGKV1-6, AQP7B, LOC100133920, ENSG00000233447, MAL, ENSG00000233850,
ZNF2, ENSG00000289685, KCNIP3, FAHD2A, ENSG00000248821, ENSG00000236750, ASTL, TMEM127, CIAO1, KANSL3, SEMA4C, TMEM131, CNGA3, AC092675.2, INPP4A, CRACDL, MITD1, MRPL30, TXNDC9, REV1, CHST10, NPAS2, CREG2, MAP4K4, IL1R2,
IL1R1, SLC67A2, TMEM182, LINC01102, POU3F3, LINC01159, MRPS9, MRPS9-AS2, TGFBRAP1, NCK2, UXS1, ST6GAL2, SULT1C2P2, CCDC138, ENSG00000233307, RGPD6, ENSG00000231536, BUB1, LOC105373554, POLR1B, PAX8, ENSG00000234997, ENSG00000231292, ZNG1B, ENSG00000225398,
ENSG00000279957, LOC124907878, DDX18, ENSG00000226856, EN1, C2orf76, TMEM177, EPB41L5, CYP27C1, AC010976.1, GPR17, SFT2D3, WDR33, AMMECR1L, LINC02572, ENSG00000286957, LINC01856, AC140481.2, ARHGEF4, ARHGEF4-AS1, FAM168B, RAB6D, AC073869.5, ENSG00000214077, ENSG00000226886,
ENSG00000228721, MGAT5, R3HDM1, ZRANB3, MCM6, QTMAN-AS1, AC009951.5, ZEB2, ENSG00000232606, ENSG00000287115, ORC4, MBD5, EPC2, LYPD6B, MMADHC, MMADHC-DT, RBM43, RIF1, AC079790.1, CACNB4, STAM2, AC079790.2, RPRM, PKP4, CCDC148,
DAPL1, AC092153.1, MIR4785, TANK, ENSG00000224467, PSMD14, PSMD14-DT, DPP4, ENSG00000230918, COBLL1, SLC38A11, AC019197.1, SCN9A, MIR4774, SPC25, BBS5, ENSG00000251569, FASTKD1, PPIG, PHOSPHO2, CFAP210, LOC124900531, ENSG00000214369, METTL5, MYO3B-AS1,
TLK1, SLC25A12, HAT1, METAP1D, ITGA6, CDCA7, ENSG00000213148, OLA1, LINC01305, AC010894.3, ATF2, AC096649.1, HOXD3, LINC01116, LINC01117, AC092162.2, AC074286.1, HNRNPA3, AC079305.3, MIR4444-1, IFT70B, PDE11A-AS1, RBM45, PLEKHA3, ZNF385B,
MIR1258, PDE1A, DNAJC10, FRZB, NCKAP1, NUP35, ZNF804A, LOC105373780, FSIP2, ENSG00000226747, ZC3H15, GULP1, WDR75, ENSG00000288866, OSGEPL1, OSGEPL1-AS1, PMS1, ORMDL1, HIBCH, NAB1, STAT1, STAT4, HECW2, GTF3C3, ANKRD44,
ENSG00000225979, SF3B1, COQ10B, MOB4, AC011997.1, SEPHS1P6, C2orf69, LOC101927687, TYW5, MAIP1, BZW1, BZW1-AS1, STRADB, TRAK2, CDK15, AC069148.1, ENSG00000289026, SUMO1, CARF, WDR12, AC080075.1, PARD3B, ZDBF2, FASTKD2, MDH1B,
CREB1, ENSG00000223725, CCNYL1, ENSG00000228111, IDH1, IDH1-AS1, RPE, MYL1, CPS1, LANCL1, IKZF2, MREG, SMARCAL1, ENSG00000235042, IGFBP5, ENSG00000233143, DIRC3, RUFY4, GPBAR1, AAMP, AC021016.3, USP37, CNOT9, BCS1L, ZNF142,
RNF25, STK36, WNT6, CDK5R2, IHH, RETREG2, MIR153-1, SPEGNB, GMPPA, AC053503.5, STK11IP, LOC105373888, ENSG00000231802, AC019211.1, PAX3, AP1S3, WDFY1, ENSG00000286239, DOCK10, SCYGR2, SLC19A3, DAW1, ENSG00000183514, DNER, ENSG00000279964
